# NEUROD6 (neuronal differentiation 6)

Organism: Homo sapiens
Source: ChEA3 tissue library, hematopoietic
Content: genes co-expressed with the factor in samples of this tissue

Co-expressed genes (300):
CCT8L2 RP11-432M8.14 RP11-536P16.4 OR4X1 YR211F11.2 RP11-536P16.8 SPRR4 OR51A2 OR2V2 MEMO1P4 RP11-21I4.2 RP1-154J13.3 RP1-215K18.4 ELSPBP1 AC002069.6 OR51F5P RAB5CP2 NKX1-1 NMNAT1P5 GCNT1P4 RP11-54P19.1 IGLVVI-25-1 GAS2L1P1 OR2H4P CH17-118O6.4
GAST GPR6 RP11-263F14.3 OR52J2P OR10D1P RP11-31H15.2 RP11-402P6.3 RP11-402P6.4 CSAG4 FOXN3P1 RPL5P21 SPMAP2 KLHL38 OSBPL9P4 APCS COX6B1P6 UBE2MP1 OR2L3 PRAMEF8 AC097463.1 DUXAP6 ASS1P7 RFPL4AP1 BCL9P1 CTC-320C6.1
RP11-1379J22.7 IL22RA1 MROH2B RP11-598O8.1 OR2J2 CGB3 ADAM24P ELOA3BP FAM187B AKR1B10P1 OR51F4P AC024082.3 SNCB AC004945.1 HSD3BP5 RP11-1H8.6 RP11-521C20.1 GPR15LG RP11-146E13.5 OR6V1 RP11-707E21.1 HAO2 ZNF733P ASB9P1 OPN4
ZNF402P RP11-462H3.2 OR2L5 BARHL1 OR7E155P SRD5A3P1 RP1-153P14.3 PPP1R26P4 AC018641.7 RP4-808O4.2 RP11-959F10.4 ZNF859P FGF20 RP5-1158E12.2 VN1R68P SNX18P1Y GREP1 OSBPL9P3 OR11G2 NPM1P14 MTCO2P6 RBMXL3 ARHGAP23P1 ATOH1 UGT2B10
RCN1P1 RP11-719N22.1 LA16C-60H5.7 RP11-983G14.5 RP11-493G17.4 RP11-74D3.2 RP11-49I11.2 RP11-444B24.2 TCP10L2 RP11-497J7.1 TUBA3E RP11-566K19.11 OR13C4 HS6ST1P1 ZNF285CP NMNAT1P4 KNCN OTOL1 IGLV3-26 DGAT2L6 PRSS54 KRT8P11 SLC25A2 RNASEH1P2 PPM1AP1
P2RX2 OR4C45 SMPD4P2 RP11-390F10.3 PPP1R1AP2 OR51T1 CTB-50L17.2 TBC1D21 OR52B4 CTB-60B18.10 VN1R79P SPATA31D1 MTAPP1 RP5-837I24.1 SCN10A CIMIP1 RP11-136C24.3 SPATA31A6 SLC13A2 ZSCAN12P1 OR51G2 AWAT1 RP11-399D15.1 CFHR4 OR9Q2
OR2L2 PRAMEF12 TRPM5 FEZF1 OR2L1P SCGB2A1 RP11-289A15.1 AC226119.4 FTH1P11 SP3P AC013268.3 OR13D2P OR1M1 RP11-304C16.2 DNAJB3P MMP20 RP11-166J5.1 UST HMGN1P36 RP11-748H22.2 OR8G5 OR2T35 TBC1D3JP RP11-496I2.5 PCDHB7
GCSHP2 KCNA10 AC000095.9 RNF112 RP11-431K24.2 RP5-875O13.6 RP11-551G24.3 SDR16C5 GRPEL2P3 RP11-674I16.1 OR4V1P CT476828.21 CT476828.5 DPP9 VN1R20P ZBTB12BP FAM90A17 ASAH2 CYP2D7 PADI6 LIN28AP1 RP11-129B9.2 USP17L1 FRG2LP RP11-107P7.6
KRT6C IGHV1OR21-1 RHBDF1P1 RP1-203P18.1 C19orf48P RP11-255I10.1 MUC20P1 UMOD RP13-39P12.2 BIN2P2 SLC25A47 ACE2 CHRNA4 TUBA3GP PRAC2 OR4A40P ALG1L8P RBMX AC004066.2 ST13P21 GMNC RP11-120I21.3 KLF17P1 SLC22A13 ZNF962P
AC092573.2 MYOC SOWAHB SMIM2 C17orf78 RP11-651J20.1 THSD7B AC084121.17 AC004386.4 ABCG4 OR3A2 C3P1 ACTN2 PRAMEF25 KCNJ4 OR11H13P RP11-382N13.3 PLEKHB1 RP1-106C24.1 FOLR1 MARK2P10 RP1-142F18.2 H1-8 CICP9 CTD-2265D6.2
PROP1 OR51D1 SLC35G6 AC091493.1 OR8T1P HOMER2P2 SLC2A3P2 SPATA31E3P PHB1P1 FOXA2 ZBED1P1 VHLL AC090945.1 GOLGA6L2 RP5-1136G2.1 KRT85 SNHG32 MYOCD NHERF4 CALB1 RABGGTB RP11-402P6.13 SLC6A10P FCRLB CCT5P1
HABP2 OR52B2 VN1R78P RP11-667F9.1 SPRR1B NOC2LP1 CELF5 VN1R21P PANX3 RP11-597A11.4 RP11-700F16.2 LRRC53 CMYA5 SALL1P1 SCAND3 SLC25A48 RP4-809F18.1 BNC1 GAPDHP38 RP1-172B20.6 ZAR1L PRSS22 HNRNPA1P42 VN1R10P VN2R17P
